Organism: Homo sapiens
Source: Enrichr library DSigDB
Set type: genes related to a drug: targets, kinase assay hits, perturbation signatures and literature links
Resource: http://tanlab.ucdenver.edu/DSigDB/DSigDBv1.0/

Genes (14):
CYP1A1 CYP1A2 IGF1 KCNH2 CYP2D6 CYP3A4 HSPA5 CYP2C19 CYP2C9 EIF2S1 RYR1 IL10 IGF2 MAPT

Gene list: dantrolene CTD 00005750
